PMC5918774-13287 2018 864 MOESM2 ESM.xls-sheet-AF MSC AND UM51 MSC
Homo sapiens, Enrichr library Rummagene transcription factors

Study: PMC5918774
Set type: gene sets mined from supplementary tables of open-access papers
Resource: https://rummagene.com/

Genes (92):
CLDN2, ZG16, SLAMF8, GYPE, CALML3, FBXL22, PRKN, SPEM1, ISLR2, ARL9, CSPG5, PLA2G4C, ELAVL3, RDH12, DDN, COL20A1, KALRN, BTBD9, DRC5, TNNT3, MAML3, ACSM1, FAM181A, CDH23, OR2T5,
ZNF160, ZSWIM5, KCNJ8, ZNF665, TMEM176A, FCRL3, SERINC4, FOLR2, IDO2, RGR, FOLR3, CHRNA4, ARHGAP33, MRAP, PRSS53, MSX2, OR2T4, ZDHHC1, MORN1, GPR137C, PGLYRP2, NSG2, DENND1C, KRTAP3-3, NODAL,
CDX1, ANK1, GPR37, ECSCR, FOXL2, HTR5A, ADAT2, DNAI1, F7, PWWP3B, ADGRB1, ARHGAP20, NR0B2, ENHO, OR2T29, FAM53A, LMAN1L, MBD5, GYPB, ZFP28, AGBL1, ATRNL1, TTC9B, ZSCAN22, LYSMD1,
NTNG2, TMEM229B, CCDC17, RASGRP4, FCRLA, GYPA, ADCYAP1, XIRP1, SFTPB, ZNF471, IL18BP, ZNF347, DISC1, MPIG6B, ASB9, SOX14, FCRL5
